Gene list: MP_HYPERRESPONSIVE
Species: Mus musculus
Database: MSigDB 2026.2.Mm, Mammalian Phenotype Ontology
Description: increased reaction to touch
Exact source: MP:0001400

Members (7):
E2f4, Gabra1, Gabrb3, Gphn, Htt, Maoa, Slc25a12
